decreased chromatin silencing at centromere
Schizosaccharomyces pombe, PomBase single-locus phenotype annotations

A cellular process phenotype observed in the vegetative growth phase of the life cycle in which chromatin silencing at centromeric regions is decreased.

Identifier: FYPO:0002834
Synonyms: decreased chromatin silencing at centromere during vegetative growth; reduced chromatin silencing at centromere
Parent terms: is a abnormal chromatin silencing at centromere; is a decreased chromatin silencing
Child terms with annotated genes: decreased chromatin silencing at centromere inner repeat (39); decreased chromatin silencing at centromere outer repeat (275)

Genes whose perturbation gives this phenotype (31):
- ago1 (argonaute): ago1delta (deletion, reporter gene assay) PMID:14704433
- bqt4 (integral nuclear inner membrane protein Bqt4): bqt4delta (deletion, reporter gene assay) PMID:30975915
- cdc20 (DNA polymerase epsilon catalytic subunit Cdc20): cdc20-deltaNterm (unknown, Chromatin immunoprecipitation experiment) PMID:21725325; cdc20-P7 (unknown, cell growth assay) PMID:21725325
- chp2 (heterochromatin (HP1) family chromodomain protein Chp2): chp2delta (deletion, reporter gene assay) PMID:14704433; chp2delta (deletion, reporter gene assay) PMID:18809570
- cid12 (poly(A) polymerase Cid12): cid12delta (deletion, quantitative PCR) PMID:15607976
- cid14 (TRAMP complex poly(A) polymerase subunit Cid14): cid14delta (deletion, reporter gene assay) PMID:17512405
- ckb1 (CK2 family regulatory subunit Ckb1): ckb1delta (deletion, reporter gene assay) PMID:19136623
- clr2 (SHREC complex subunit Clr2): clr2-E376G (amino_acid_mutation, Not assayed or wild type, quantitative PCR) PMID:24475199; clr2delta (deletion, quantitative PCR) PMID:24475199; clr2-H178G (amino_acid_mutation, Not assayed or wild type, quantitative PCR) PMID:24475199; 3 more
- clr3 (class 2 histone deacetylase Clr3): clr3delta (deletion, reporter gene assay) PMID:19136623
- clr4 (histone lysine H3-K9 methyltransferase (Suv39) Clr4): clr4-R320H (amino_acid_mutation, Not assayed or wild type, reporter gene assay) PMID:11283354; clr4-G378S (amino_acid_mutation, Not assayed or wild type, reporter gene assay) PMID:11283354; clr4-G486D (amino_acid_mutation, Not assayed or wild type, reporter gene assay) PMID:11283354; 4 more
- cul4 (CLRC complex subunit, cullin 4): cul4delta (deletion, transcript expression level) PMID:16157682
- dcr1 (dicer): dcr1delta (deletion, reporter gene assay) PMID:17512405; dcr1delta (deletion, cell growth assay) PMID:12482946
- elp3 (elongator complex histone acetyltransferase subunit Elp3): elp3delta (deletion, cell growth assay) PMID:22768388
- grc3 (polynucleotide kinase Grc3): grc3-K344A (amino_acid_mutation, Overexpression, cell growth assay) PMID:21385875
- hht3 (histone H3 h3.3): hht3-K9R (amino_acid_mutation, Not assayed or wild type, reporter gene assay) PMID:38479839
- hrr1 (helicase Hrr1): hrr1delta (deletion, quantitative PCR) PMID:15607976
- hsp90 (Hsp90 chaperone): hsp-tev-2 (fusion_or_chimera, Not assayed or wild type, reporter gene assay) PMID:32499408
- iws1 (transcription elongation factor complex subunit Iws1): iws1delta (deletion, Other) PMID:21844224
- rad51 (RecA family recombinase RAD51): rad51delta (deletion, transcript expression level) PMID:27697832
- rad54 (DNA repair protein): rad54delta (deletion, transcript expression level) PMID:27697832
- raf1 (CLRC ubiquitin ligase complex WD repeat subunit Raf1/Dos1): raf1delta (deletion, reporter gene assay) PMID:16157682; raf1delta (deletion, transcript expression level) PMID:16157682
- raf2 (CLRC ubiquitin ligase complex subunit Raf2): raf2delta (deletion, reporter gene assay) PMID:16157682; raf2delta (deletion, transcript expression level) PMID:16157682
- rdp1 (RNA-directed RNA polymerase (RDRC) Rdp1): rdp1delta (deletion, quantitative PCR) PMID:15607976
- rtt109 (histone lysine acetyltransferase Rtt109): rtt109delta (deletion, Other) PMID:17369611
- set1 (histone H3-K4 methyltransferase Set1): set1delta (deletion, quantitative PCR) PMID:25356590; set1-RRM2delta (fusion_or_chimera, Knockdown, quantitative PCR) PMID:25356590; set1::Kan (disruption, Null, reporter gene assay) PMID:12589755; 2 more
- sir2 (histone deacetylase, Sirtuin family, NAD-dependent Sir2): sir2-N247A (amino_acid_mutation, Not assayed or wild type, Chromatin immunoprecipitation experiment) PMID:23771057; sir2delta (deletion, reporter gene assay) PMID:14704433; sir2delta (deletion, Chromatin immunoprecipitation experiment) PMID:23771057
- spt6 (transcription elongation factor Spt6): spt6-1 (partial_amino_acid_deletion, Not assayed or wild type, quantitative PCR) PMID:21844224
- swd2 (Set1C complex subunit Swd2.1): swd2delta (deletion, quantitative PCR) PMID:25356590
- swd3 (Set1C complex WD repeat protein Swd3): swd3delta (deletion, quantitative PCR) PMID:25356590
- swi6 (heterochromatin (HP1) family chromodomain protein Swi6): swi6-S18-S24A (amino_acid_mutation, Not assayed or wild type, Western blot assay) PMID:19136623; swi6delta (deletion, reporter gene assay) PMID:19136623; swi6delta (deletion, reporter gene assay) PMID:18809570; 1 more
- tas3 (RITS complex subunit 3): tas3delta (deletion, reporter gene assay) PMID:14704433

Further genes annotated to more specific terms (264):
abo1 abz2 ags1 alp13 alp14 ani1 ani2 any2 arb1 arb2 aro1 asf1 byr3 caf1 cat1 cbp3 cbp7 cbr1 cdc28 cdr1 cdr2 cdt2 chp1 cki3 clr1
clr6 cop1 cox1102 cpc2 csn1 csn2 cut3 cwf10 cwf11 cwf2 cyc2 dbl8 ddb1 dis3 dpb3 dpb4 dri1 drp1 dsh1 dus3 elp5 enp1 epe1 ers1 etr1
faf1 fep1 fft3 fip1 fub2 fyu1 gar2 gly1 grt1 hca4 hht1 hht2 hip1 hip3 hip4 hpt1 hrp1 hsp104 hst2 hst4 hta2 idh2 ino80 irc20 iss1
its8 jmj3 kap104 kap111 kap114 kin1 knh1 krs1 lem2 lid2 lkh1 lsd1 lsd2 mak2 mas5 mcl1 mcm2 mcs2 mdm31 med1 med20 mef1 mex67 mit1 mkt1
mlo2 mmf2 mot2 mrc1 mrt4 msi2 ned1 nhp6 noc1 noc201 nog1 nop2 nop4 nop58 nup132 nup155 nup45 nur1 nxt1 oga1 pas1 pcf1 pcf2 pdp3 pet1
pfd1 pgi1 pha2 pli1 pob3 pof3 pol1 pot1 prp10 prp11 prp12 prp16 prp31 prp39 prp5 prw1 pss1 pst1 pub2 puf1 puf6 put2 pyp2 rad25 rbm10
res2 rfp1 ria1 rik1 rkr1 rlc1 rna14 rod1 rpb1 rpb2 rpb8 rpl1502 rpl1702 rpl1802 rpl1902 rpl2102 rpl2301 rpl2401 rpl2402 rpl2502 rpl2801 rpl29 rpl3602 rpl402 rpl4302
rpl502 rpl702 rpl803 rpm1 rpp21 rpt2 rpt3 rpt6 rrp41 rrp9 saf1 saf3 saf5 san1 sap49 sde2 sds21 seb1 set2 set3 sfc7 sgf11 sgf73 sif2 sif3
skb15 slm9 slx8 smd2 smd3 snd302 snt2 spc25 SPOM_SPAC24B11.05 SPOM_SPAC30D11.14C SPOM_SPAC3H8.08C SPOM_SPAC4H3.06 SPOM_SPAC56E4.03 SPOM_SPAC694.04C SPOM_SPAC806.06C SPOM_SPAC9.02C SPOM_SPAP8A3.07C SPOM_SPBC215.06C SPOM_SPBC30D10.14 SPOM_SPBC577.03C SPOM_SPCC569.05C SPOM_SPCC613.01 SPOM_SPCC63.06 spt16 srb8
srp2 ssr4 stc1 stt4 swi1 sxa1 taf1 taf4 taf7 tea4 tfa1 tfb1 tif313 tif5 tom40 tos4 tpz1 trk1 trm6 trm7 trm732 uaf2 ubc13 ubp14 ubp3
ubp8 ura1 ura2 ura3 urh2 vma3 vms1 vps26 vps4 vtc2 wee1 wtf13 ysh1 zas1
